Disease: juvenile glaucoma
Species: Drosophila melanogaster
Database: Alliance of Genome Resources disease annotations
Description: A primary open angle glaucoma early age of onset, rapidly progressive with more severely elevated and fluctuating intraocular pressures.
Identifier: DOID:1068
Synonyms: Glaucoma 1, Open Angle, A; glaucoma of childhood; GLC1A; MYOC-RELATED CONDITION
Parent terms: is a autosomal dominant disease; is a primary open angle glaucoma
Evidence codes: IEA electronic annotation

Associated genes (2):
- CG6867 (uncharacterized protein): implicated via orthology, IEA based on MYOC (Hsa)
- toy (twin of eyeless): implicated via orthology, IEA based on Pax6 (Mmu)
